microRNA set: sodium-dependent organic cation transport (GO:0070715)
Species: Homo sapiens
Database: miEAA, GO Annotations indirect mature

microRNAs (3):
- hsa-miR-124-3p
- hsa-miR-148b-3p
- hsa-miR-9-5p
